Gene list: 17682054-Table1
Species: Homo sapiens
Database: Harmonizome dataset GeneSigDB Published Gene Signatures
Study: PMID:17682054
Link: http://genesigdb.org/genesigdb/signaturedetail.jsp?signatureId=17682054-Table1
Set type: PubMedID
Association: gene-PubMedID associations by PubMedID of publication reporting gene signature
Measurement: association by data aggregation

Genes (297):
A2M, ABL1, ACTN1, ACTN2, AIFM3, AKT1, AKT2, AKTIP, AMIGO2, ANGPTL4, APOE, APOL3, APTX, ARID4B, ATG12, ATG4B, ATXN1, ATXN2, BABAM2, BAG1, BAG2, BAG3, BAG4, BARD1, BCL10,
BCL2L1, BCL2L11, BCL2L14, BCL2L2, BCOR, BIN1, BMF, BNIP3L, BOK, BRAF, BRCA1, BRWD1, BTG1, BTK, C1QTNF1, C1QTNF2, C1QTNF4, C1QTNF7, CAPN2, CARD10, CARD14, CARD6, CASP10, CASP4, CASP6,
CASP7, CASP9, CBX4, CCAR1, CCL2, CCNB1, CD38, CD40LG, CD70, CDK11A, CDKN1A, CIDEA, CIDEC, CKAP2, CLCF1, CLK2, COQ8A, CORO1C, CORO2A, CSRNP1, CSRNP2, CTNNBL1, CUL1, CUL4A, DAD1,
DAG1, DAPK2, DAPK3, DAXX, DCAF12L1, DEDD2, DIABLO, DMAP1, DNASE1L3, DPF2, DPP7, DUSP16, DUSP22, DYNLL1, DYNLL2, EBAG9, ELMO2, ELMOD1, ELMOD2, ELMOD3, EMP1, ENC1, ENDOG, EPO, ERN1,
F2R, FADD, FASTKD1, FASTKD2, FASTKD5, FOXO3, GAB1, GADD45A, GADD45B, GLIPR1, GLP2R, GLUL, GPR65, GULP1, GZMA, HNRNPU, HUS1B, IER3, IFI6, IFIH1, IFT122, IGF1R, IKBKB, IL15, IL15RA,
IL18, IL1B, IL1RAP, IL24, IL36G, IL3RA, IL7R, ING1, ING2, ING3, INHBA, IP6K3, IRF1, ITGB2, JADE1, JMJD6, JUND, KAT5, LGALS12, LGALS8, LMTK1, LTB, MAEA, MAGI3, MAL,
MALT1, MAP3K14, MAP3K7, MAPK1, MAPK9, MAX, MCL1, MDM4, MOAP1, MORC1, MSX2, MYD88, NAIP, NAMPT, NFKB1, NFKB2, NFKBIA, NGFR, NLRC4, NLRP10, NLRP3, NME5, NMT1, NOD2, NOL3,
NRG2, NSMAF, NTF3, NTRK1, OLR1, PAK1, PAK2, PAK6, PARP4, PAWR, PAX3, PDCD1LG2, PDCD4, PDCD7, PDCL3, PEA15, PHLDA2, PIK3CB, PIK3CD, PIK3R1, PIK3R3, PLAGL1, PLEKHF1, POGK, PPP1R13L,
PPP1R15A, PPP2CA, PPP2R1B, PPP3CA, PPP3CC, PPP3R1, PRKACB, PRKAR1A, PRKAR1B, PRKCB, PRKCD, PRKCE, PRKCI, PRLR, PSEN1, PSMG2, PTK2B, PTRH2, RAD21, RBMS2, RBMS3, RELA, RELT, RERE, RHOB,
RIPK1, RIPK2, RNF38, ROCK1, RRAGC, RTN4, SAP30BP, SCARB1, SGK1, SGPL1, SGPP1, SH3GLB1, SH3KBP1, SIAH1, SIAH2, SMAD1, SNCA, SON, SOX4, SRGN, STAT3, STAT5A, STAT6, STK17B, SUMO2,
TADA3, TESMIN, THAP1, TIMP3, TLR1, TLR5, TM2D2, TM2D3, TNFAIP1, TNFAIP2, TNFAIP3, TNFAIP6, TNFAIP8, TNFRSF10A, TNFRSF10B, TNFRSF11B, TNFRSF12A, TNFRSF1A, TNFRSF1B, TNFRSF21, TNFRSF25, TNFRSF8, TNFSF11, TNFSF14, TNFSF4,
TNFSF9, TP53BP2, TP53I3, TRAF1, TRAF3, TRAF3IP2, TRAF4, TRAF5, TRIB3, TRIM45, UBE2K, UNC13B, WDR12, WDR26, WDR3, WDR31, WDR37, WDR6, YWHAG, YWHAH, YWHAZ, ZNF346
